Organism: Homo sapiens
Source: ChEA3 tissue library, pancreas
Content: genes co-expressed with the factor in samples of this tissue

Co-expressed genes (300):
ZNF227, ZNF304, TRIM23, HFM1, ZNF510, TMEM170B, ZBTB6, ZNF14, FAM169A, THAP9, PRMT9, ZNF17, ZNF709, ZNF45, ZNF658B, SERINC1, LIN7C, MSANTD4, ZSCAN12, MTX3, SPOPL, RAB30, ZNF845, ZNF484, ZNF256,
ASB7, RBM27, ZNF223, TIGD4, METTL14, POLR2B, ZNF502, MRFAP1L1, UBE2W, ZNF25, C9orf72, BBS12, ZNF613, ARMCX5, SLC71A1, ZNF235, SOCS4, FBXO30, ATAD1, UBE3A, THAP5, ZNF180, YTHDC2, ZNF24, DDHD2,
OBI1, PGGT1B, ZNF627, OTUD3, HAPSTR1, MED23, SLC25A46, SAR1A, HSPA13, RC3H2, ZNF140, PPP4R2, FAM76B, RAB33B, DNAJB14, R3HCC1L, MAP3K2, MATR3, ZZZ3, ZNF148, TRPC1, ZNF134, RLIM, ZNF879, PPP1CB,
TRUB1, ZFP28, ZNF350, CEP120, ZNF654, ZNF776, EAF1, ZNF625-ZNF20, ZNF607, ZNF570, GCC1, ZNF197, GIN1, HIPK3, KBTBD8, EIF4B, PRKAR1A, POLR1F, LYSMD3, VPS4B, ZNF420, RBM12B, ZNF700, TYW2, ARPP19,
GPBP1, SPAST, AP1AR, MRPS31P4, ZNF84, ZFP30, SAMTOR, ZNF559-ZNF177, SAMD8, TBCEL, ZNF23, SS18, GPRASP2, RP11-578F21.1, DCUN1D1, ZNF79, SCAF8, AP4E1, GPRASP1, ZNF175, FAM199X, ZNF418, TSLIG2, ING3, AGGF1,
ZDHHC17, TRIM37, CCNT1, DDX24, ZNF10, TRAPPC13, SOCS6, GXYLT1P3, SELENOI, NSUN3, ZXDA, CDS2, RGS22, VWC2L, CLGN, PRPF39, TRAFD1, KIAA0232, ATP6V1A, SNX30, RNMT, SF3B1, SDE2, WDR47, EXOC8,
GNPDA2, TMEM167A, ZDHHC21, CDKL4, RANBP6, SLU7, C21orf91, FOXN2, ZNF112, FGFR1OP2, AGPAT5, XPO4, G3BP2, DDX6, DYRK1A, ZSCAN32, PKIA, TENT5A, ZRANB1, FAM13C, GTF2A1, DMXL1, BTBD8, TMX2P1, ARK2N,
DCUN1D4, MIER3, GPRASP3, TBK1, ANKMY2, TIGD6, WDR33, ZNF75D, NUP54, SNIP1, HMG20A, BBS7, PLEKHF2, MARCHF7, RAPGEF6, MINDY3, ZNF81, SNX13, DOP1A, ZNF699, ZNF354C, RNF6, GABPA, SHLD3, BRAP,
IMPA1, ENPP4, PTBP2, POT1, RAB39B, DHX40, FBXO38, GDAP1, POLR2M, ARMC2, ZNF136, FBXO33, TMED7, LMAN1, TRAPPC8, CEBPG, TSNAX, ATF2, ARL14EP, MBLAC2, ZNF624, BAG5, STXBP5L, ZNF75BP, ABHD10,
FUBP1, CDC42SE2, FHIP2A, KLHL11, GTF2E1, MED13, LRRC8B, ZNF143, ZNF596, ZIK1, DPP8, RBBP4P2, PPM1A, KDM4C, UNC119B, ABHD13, RPRD1A, USP47, ACAP2, HSF2, ITCH, ANKRD13C, ZUP1, FEM1B, BLTP3B,
PANK3, RBAK, TAF7, QRSL1, APPL1, ZNF852, TENT2, ZNF322, CSDE1, RBM39, SMAD5, ALG10B, SMU1, RMP64, CAPN7, HELQ, TNPO1, IFT70A, UFM1, ZNF12, OR2C3, CRNKL1, CNOT6L, TOP2B, IQUB,
SENP6, BBS10, INTS2, ZFAND4, SEC22A, RBM18, KLHL15, SMAD4, DDX20, ZSCAN23, FASTKD2, SP4, PJA2, RNF14, MATCAP2, MIGA1, FNIP1, POLI, WTAP, VCPIP1, MAP2K4, SLC30A9, ZSCAN29, SEPSECS, ZNF816

Transcription factor: ZNF155 (zinc finger protein 155)
